# Juvenile hemochromatosis

Organism: Homo sapiens
Source: DisGeNET, all sources
Class: Disease or Syndrome

Score 0.3 or more (1):
- HJV (hemojuvelin BMP co-receptor)

Score 0.1 to 0.3 (2):
HFE HAMP

Score below 0.1, mostly text-mined (15):
TFR2, BCL2, BMP6, EPO, ESR1, NR5A2, MT2A, MTNR1B, ST14, RRS1, SLC39A1, RGMA, HT, TMPRSS6, RGMB

UMLS: C0268060
